# WAY-326135

Organism: Homo sapiens
Source: Probes & Drugs

Targets (9):
- ALDH1A1 (aldehyde dehydrogenase 1 family member A1): biochemical pActivity 4.4
- CASP1 (caspase 1): biochemical pActivity 4.4
- CASP7 (caspase 7): biochemical pActivity 4.5
- HSD17B10 (hydroxysteroid 17-beta dehydrogenase 10): biochemical pActivity 4.4
- KDM4E (lysine demethylase 4E): biochemical pActivity 4.4
- KMT2A (lysine methyltransferase 2A): biochemical pActivity 5.5
- MAPT (microtubule associated protein tau): biochemical pActivity 4.75
- MEN1 (menin 1): biochemical pActivity 5.5
- TSHR (thyroid stimulating hormone receptor): biochemical pActivity 4.5
